Organism: Drosophila melanogaster
Source: FlyEnrichr library GO Biological Process 2018
Set type: genes annotated to a Gene Ontology biological process

Genes (34):
- byn (brachyenteron)
- sna (snail)
- fand (fandango)
- crb (crumbs)
- dpp (decapentaplegic)
- pbl (pebble)
- thr (three rows)
- fkh (fork head)
- SPARC (Secreted protein, acidic, cysteine-rich)
- twi (twist)
- shn (schnurri)
- Dad (Daughters against dpp)
- zip (zipper)
- cad (caudal)
- ecd (ecdysoneless)
- kkv (krotzkopf verkehrt)
- crn (crooked neck)
- Pvr (PDGF- and VEGF-receptor related)
- ct (cut)
- cv-c (crossveinless c)
- Kr (Kruppel)
- trh (trachealess)
- odd (odd skipped)
- EcR (Ecdysone receptor)
- barr (barren)
- Pvf1 (PDGF- and VEGF-related factor 1)
- put (punt)
- rib (ribbon)
- pim (pimples)
- raw (raw)
- tor (torso)
- vkg (viking)
- Egfr (Epidermal growth factor receptor)
- wal (walrus)

Gene list: renal tubule morphogenesis (GO:0061333)
